# asparagine metabolic process (GO:0006528)

Organism: Homo sapiens
Source: miEAA, GO Annotations indirect mature

microRNAs (1):
hsa-miR-320a-3p
